Transcription factor: ZNF728 (zinc finger protein 728)
Species: Homo sapiens
Database: ChEA3 tissue library, all tissues
Content: genes co-expressed with the factor in samples of this tissue

Co-expressed genes (300):
PRAMEF27, KHDC1P1, RP11-88I21.1, PRAMEF18, PRAMEF19, HNRNPCL3, ZNF679, ZNF429, KHDC1L, PRAMEF9, ZNF849P, RP11-554D14.4, CTB-25J19.1, PRAMEF20, AP000349.1, AP000349.2, DUXA, TPRX1, TAF5, BRDT, PRAMEF15, PRAMEF6, KLF17, HNRNPCL2, ZNF280A,
RP11-265D19.6, PIGB, ARGFX, ZNF729, TRIM60, ZNF676, ZSCAN5B, CTC-278L1.1, MAJIN, FOXR1, LEUTX, FAM151A, PRAMEF17, ZNF735, PDCL3, ZSCAN4, ZNF723, DPPA2, DPRX, TRIM53BP, DNAJC15, BIK, ZNF208, PRAMEF25, HDGFL1,
PRAMEF11, ZNF72BP, PRAMEF4, GIP, DPPA3, RP11-1217F2.22, PRAMEF22, PDCL2, BIRC2, SOX15, ZNF534, TRIM61, RP11-744D14.1, AURKC, CCNE1, RP11-561N12.2, CTC-359D24.3, TAS1R1, MBD3L3, XYLB, PRAMEF14, FMR1NB, EIF4A2P3, DPPA3P2, EIF4A2P4,
HNRNPA1P64, CTD-2200P10.1, PRAMEF5, KHDC3L, EEF1A1P36, NEK3, CBX3P1, ATP1B3P1, PSMC1P9, AC005682.6, CTD-2410N18.1, ZFAND6, RPL10L, ASS1P11, ACTG1P4, AC009060.1, LIN54, RFPL1, NANOGNB, ARMCX1, MBD3L2, H1-1, RP11-113K21.3, ZIM3, RPF1,
DNMT3L, TRIM53AP, RBM46, FAM162B, NFIA, SET, SMURF2P1, DMRTB1, SIAH1, RRP15, RP11-432M8.17, PABPN1L, ING3, SMIM18, USP46, AC073333.1, TIMM8A, PRAMEF12, ZNF492, DPPA5, PARP1P1, SCML2P1, FOXI3, AIMP1, CH507-9B2.2,
IGLL3P, PDCL, EIF1P4, H2AC1, MFAP1, FRAT2, RP11-257K9.8, RP11-574E24.3, SPMIP9, UBTFL11, ZCCHC10, RPSAP63, NAA11, ZNF727, ZC3H15, LRRC28, RP11-113A11.1, H3P16, RP11-1018J11.1, RP5-1063M23.3, SLC48A1, C1DP2, DCAF4L2, ZNF257, VCY,
VCY1B, EIF4E1B, MORF4L1P1, HNRNPCL1, ALPG, AC008810.1, AL135745.1, ORC3, OOEP, CTD-2267D19.4, HENMT1, CC2D2B, ZNF98, ACTL8, RPL21P3, RFPL4A, SOHLH2, GRID2, CA8, PSORS1C2, TAF12, SMARCE1P6, CCNB1, TRIM75, NLRP4,
TRIM6, GATA6, NLRP2, ALDOC, RP11-677N16.1, SMCO3, CALB1, UBE2G1, LRRC27, PCP4, MTA3, KLF14, RP11-540D14.8, CTD-2542C24.14, CFAP58, SMC2, KHDC1, PCP2, PVALB, ENOX1, RP11-114G11.3, RP11-170M17.2, AC004813.1, RP3-352A20.1, TRIML2,
TBC1D23, CTD-2206N4.4, AC064850.4, GPHA2, RNF17, DDX10, LARP1B, HIPK4, PTBP2, SERTAD3, YPEL2, GNG13, RP11-327P2.7, SIRT4, MORF4L1, RP11-432M8.11, NRBF2, NSDHL, ALLC, CDK7, RPL3P9, FSAF1, AC078899.3, PPP1R2P10, NLRP13,
RPSAP9, RP1L1, RAD9B, ING2, FARSB, RP11-366M4.19, PAFAH1B2, PAPOLA, ZNF581, WDR47, TCF24, RP11-320A16.1, ZNF479, TEX19, CTD-2616J11.11, RNF34, EOLA2, CSAG2, BTF3L4, TP53TG3B, RP11-278L15.6, AL590762.6, RPL26L1, SLC1A6, CHST7,
SNX2, SOX11, NANOG, XRCC4, NANOGP1, RPL5P1, ZNF215, IGHVII-44-2, QTMAN, MTND4P35, RSPH14, SPMAP2, PRAMEF1, WDHD1, WNK3, ZNF705A, TEX9, RP11-321E2.13, TRPC7, CCNA1, SALL4, SPDL1, LANCL1, ATP5PBP7, TRPC3,
TOPAZ1, DNMT1, NDUFA8, DCP1A, CXorf49, CXorf49B, CABYR, LUZP4, RP11-15H20.8, MAEL, ADCY10P1, RBPMS2, NUP50, SPCS2P4, CCDC178, HYLS1, ZWILCH, TMEM92, PTPN2, ZNF57, OTX2, ZNF230, ZIK1, C19orf53, C12orf56
